Organism: Danio rerio
Source: FishEnrichr library GO Biological Process GeneRIF Predicted zscore
Set type: genes predicted for the term from their co-expression with genes already linked to it

Genes (77):
cxcl8a, rgs2, rnpc3, mpeg1.1, entpd1, foxi3a, ripply1, irf8, gpr183a, tmsb4x, mecp2, snx5, gadd45aa, pmaip1, cxcl8b.1, nox1, tspan36, dlx3b, myf5, sting1, etsrp, sec31a, rap1b, ctsk, cnr2,
pak2a, manf, il1b, enpp1, psenen, rap1aa, m6pr, tnfsf13b, irf7, cdk1, dhfr, trpv1, fam53b, cd2ap, nkx2.2a, her8a, rpl22, tnfa, havcr1, tnfrsf1a, meox1, pitpnaa, rer1, rab5c, ccm2,
cnpy1, dpy30, eif1axb, ifng1r, rpl36, crabp2a, nkx2.7, selenoh, tnfb, ptpn6, lyn, gcm2, slc7a7, ak2, ctsba, cd180, ptbp1a, cyp2aa9, grna, cxcl11.1, rbp7a, psmd10, tbx2a, fzd2, anxa3a,
olig4, spi1b

Gene set: lipid glycosylation (GO:0030259)
